MP_ABNORMAL_BRAIN_INTERNEURON_MORPHOLOGY
Mus musculus, MSigDB 2026.2.Mm, Mammalian Phenotype Ontology

any structural anomaly of neurons that exclusively interact with other neurons in the brain; this includes most brain neuronal cell types

Exact source: MP:0004101

Members (39):
Arid1b, Arx, Bdnf, Bex3, Brinp1, Cadps2, Chrna7, Cntnap2, Dcx, Dgcr8, Dlx1as, Elp2, Foxg1, Gad1, Gatad2b, Gsx2, Il6, Iqsec2, Klk8, Lamp5, Lhx6, Lrpap1, Lrrk2, Mycbp2, Nhlrc1,
Olig1, Pdyn, Phox2b, Plaur, Ppm1h, Robo2, Rora, Satb1, Slc12a5, Slitrk4, Tardbp, Tbr1, Tubb2b, Zfp365
